# L-methionine:oxo-acid transaminase activity

Organism: Pseudomonas aeruginosa PAO1
Source: Gene Ontology annotations
Aspect: molecular function
Evidence codes: IBA biological aspect of ancestor

Catalysis of the reaction: a 2-oxocarboxylate + L-methionine = 4-methylsulfanyl-2-oxobutanoate + an L-alpha-amino acid.

Genes annotated directly (1):
- PA3798 (aminotransferase): enables, IBA

Identifier: GO:0010326
Synonyms: methionine-oxo-acid transaminase activity
Parent terms: is a amino acid transaminase activity
